RNF212 (Homo sapiens): relations recorded in curated interaction databases

RNF212 interacts with ELAVL1 (BioGRID) [PMID 19322201]; PRKN (BioGRID) [PMID 35256949]; RPSA2 (BioGRID) [PMID 33961781]; SATB2 (BioGRID) [PMID 33961781]; SRC (BioGRID) [PMID 33961781].